GO term: behavioral response to pain
Species: Rattus norvegicus
Database: Gene Ontology annotations
Description: Any process that results in a change in the behavior of an organism as a result of a pain stimulus. Pain stimuli cause activation of nociceptors, peripheral receptors for pain, include receptors which are sensitive to painful mechanical stimuli, extreme heat or cold, and chemical stimuli.
Identifier: GO:0048266
Synonyms: behavioural response to pain
Parent terms: is a behavior; is a response to pain
Child terms with annotated genes: behavioral response to chemical pain (5)
Aspect: biological process
Evidence codes: IBA biological aspect of ancestor; IDA direct assay; IEA electronic annotation; IEP expression pattern; IMP mutant phenotype; ISO sequence orthology

Genes annotated directly (12):
- Capn2 (calpain 2): involved in, IDA PMID:25150005
- Crhr1 (corticotropin releasing hormone receptor 1): involved in, IMP PMID:17550594
- Gria1 (glutamate ionotropic receptor AMPA type subunit 1): involved in, IEP PMID:25716866
- Htr7 (5-hydroxytryptamine receptor 7): involved in, IMP PMID:16098671
- Lpar5 (lysophosphatidic acid receptor 5): acts upstream of or within, ISO | involved in, IBA
- P2rx4 (purinergic receptor P2X 4): involved in, IMP PMID:12917686
- Scn10a (sodium voltage-gated channel alpha subunit 10): involved in, IEA; ISO
- Scn9a (sodium voltage-gated channel alpha subunit 9): acts upstream of or within, ISO | involved in, ISO
- Slc45a4 (solute carrier family 45, member 4): involved in, IEA; ISO
- Tacr1 (tachykinin receptor 1): involved in, IMP PMID:18407414
- Thbs4 (thrombospondin 4): involved in, IMP PMID:22745497; IEA; ISO
- Tspo (translocator protein): involved in, IMP PMID:19555675

Genes annotated directly: involved in, ISO (6):
- Akt1 (AKT serine/threonine kinase 1)
- Cntnap2 (contactin associated protein 2)
- Mtor (mechanistic target of rapamycin kinase)
- Scn11a (sodium voltage-gated channel alpha subunit 11)
- Scn3a (sodium voltage-gated channel alpha subunit 3)
- Thbs1 (thrombospondin 1)

Genes annotated directly: acts upstream of or within, ISO (13):
- Cacna1a (calcium voltage-gated channel subunit alpha1 A)
- Cacna1e (calcium voltage-gated channel subunit alpha1 E)
- Git2 (GIT ArfGAP 2)
- Grik1 (glutamate ionotropic receptor kainate type subunit 1)
- Grin2b (glutamate ionotropic receptor NMDA type subunit 2B)
- Kcnip3 (potassium voltage-gated channel interacting protein 3)
- Osm (oncostatin M)
- P2rx2 (purinergic receptor P2X 2)
- P2rx3 (purinergic receptor P2X 3)
- Pirt (phosphoinositide-interacting regulator of transient receptor potential channels)
- Runx1 (RUNX family transcription factor 1)
- Trpv1 (transient receptor potential cation channel, subfamily V, member 1)
- Vwa1 (von Willebrand factor A domain containing 1)

Further genes annotated to more specific terms (2):
- Adam11 (ADAM metallopeptidase domain 11)
- Ntrk1 (neurotrophic receptor tyrosine kinase 1)
